# ribosome disassembly (GO:0032790)

Organism: Mus musculus
Source: miEAA, GO Annotations indirect mature

microRNAs (10):
mmu-miR-1192 mmu-miR-15a-5p mmu-miR-3097-3p mmu-miR-3470a mmu-miR-3470b mmu-miR-452-3p mmu-miR-495-3p mmu-miR-541-5p mmu-miR-717 mmu-miR-878-3p
